hsa-miR-3960
Homo sapiens, Harmonizome dataset TargetScan Predicted Conserved microRNA Targets

Link: http://www.targetscan.org/cgi-bin/targetscan/vert_70/targetscan.cgi?mirg=hsa-miR-3960
Set type: microRNA
Association: target gene-microRNA associations predicted using conserved miRNA seed sequences
Measurement: association by computational motif search

Genes (34):
- LRFN1 (leucine rich repeat and fibronectin type III domain containing 1)
- PCDHA2 (protocadherin alpha 2)
- PCDHA4 (protocadherin alpha 4)
- PCDHA5 (protocadherin alpha 5)
- PCDHA8 (protocadherin alpha 8)
- PCDHA9 (protocadherin alpha 9)
- PCDHA6 (protocadherin alpha 6)
- PCDHA13 (protocadherin alpha 13)
- PCDHA12 (protocadherin alpha 12)
- PCDHA11 (protocadherin alpha 11)
- PCDHA10 (protocadherin alpha 10)
- PCDHA1 (protocadherin alpha 1)
- PCDHA3 (protocadherin alpha 3)
- PCDHAC1 (protocadherin alpha subfamily C, 1)
- PCDHAC2 (protocadherin alpha subfamily C, 2)
- PCDHA7 (protocadherin alpha 7)
- EGR4 (early growth response 4)
- EN1 (engrailed homeobox 1)
- EGR3 (early growth response 3)
- GNAI2 (G protein subunit alpha i2)
- SLC9A3 (solute carrier family 9 member A3)
- SLC12A5 (solute carrier family 12 member 5)
- CCNP (cyclin P)
- CAMK2N2 (calcium/calmodulin dependent protein kinase II inhibitor 2)
- GON4L (gon-4 like)
- HOXB8 (homeobox B8)
- JUNB (JunB proto-oncogene, AP-1 transcription factor subunit)
- AGAP3 (ArfGAP with GTPase domain, ankyrin repeat and PH domain 3)
- MARVELD1 (MARVEL domain containing 1)
- MIDEAS (mitotic deacetylase associated SANT domain protein)
- SCRT1 (scratch family transcriptional repressor 1)
- ZBTB7B (zinc finger and BTB domain containing 7B)
- SHISA9 (shisa family member 9)
- NDOR1 (NADPH dependent diflavin oxidoreductase 1)
